Organism: Homo sapiens
Source: Harmonizome dataset GO Molecular Function Annotations 2023
Set type: molecular function
Association: gene-molecular function associations from curated gene annotations
Measurement: association by literature curation

Genes (12):
- PIK3C2G (phosphatidylinositol-4-phosphate 3-kinase catalytic subunit type 2 gamma)
- PIK3C2A (phosphatidylinositol-4-phosphate 3-kinase catalytic subunit type 2 alpha)
- PIK3CD (phosphatidylinositol-4,5-bisphosphate 3-kinase catalytic subunit delta)
- IPMK (inositol polyphosphate multikinase)
- PIK3CB (phosphatidylinositol-4,5-bisphosphate 3-kinase catalytic subunit beta)
- PIK3CA (phosphatidylinositol-4,5-bisphosphate 3-kinase catalytic subunit alpha)
- ATM (ATM serine/threonine kinase)
- PIK3C2B (phosphatidylinositol-4-phosphate 3-kinase catalytic subunit type 2 beta)
- PIK3R6 (phosphoinositide-3-kinase regulatory subunit 6)
- PIK3R3 (phosphoinositide-3-kinase regulatory subunit 3)
- PIK3CG (phosphatidylinositol-4,5-bisphosphate 3-kinase catalytic subunit gamma)
- PIK3C3 (phosphatidylinositol 3-kinase catalytic subunit type 3)

Gene set: phosphatidylinositol 3-kinase activity
Catalysis of the reaction: ATP + a phosphatidylinositol = ADP + a phosphatidylinositol 3-phosphate. This reaction is the addition of a phosphate group to phosphatidylinositol or one of its phosphorylated derivatives at the 3' position of the inositol ring. (Gene Ontology, GO_0035004)
Link: http://amigo.geneontology.org/amigo/term/GO:0035004
